autosomal dominant intellectual developmental disorder 3
Homo sapiens, Rat Genome Database disease ontology annotations

An autosomal dominant intellectual developmental disorder that has material basis in an autosomal dominant mutation of the CDH15 gene on chromosome 16q24.3.

Identifier: DOID:0070033
Synonyms: autosomal dominant mental retardation 3; autosomal dominant non-syndromic intellectual disability 3; CDH15-RELATED CONDITION; INTELLECTUAL DISABILITY, AUTOSOMAL DOMINANT 3; MRD3
Parent terms: is a autosomal dominant intellectual developmental disorder
Evidence codes: EXP inferred from experiment; IAGP association of genotype and phenotype

Genes annotated directly (1):
- CDH15 (cadherin 15): EXP from CTD; IAGP from ClinVar; IAGP from OMIM; 3 more
